Total early-onset cataract ORPHA:98994
Homo sapiens, Enrichr library Orphanet Augmented 2021

Set type: genes associated with a disease
Resource: http://www.orphadata.org/

Genes (116):
ABL1 ACTN4 AGK AGRN AJUBA AMOTL2 ANKRD52 AP3D1 ARHGAP39 ARHGEF16 BCAR1 BCL9L BOK CARD10 CASKIN2 CDC42BPB CELSR1 CEP170B CLUH CNOT12 CRYAA CRYBB2 CRYBB3 CRYGB CTNND1
CUL7 DAB2IP DAG1 DDR1 DHCR24 DLG5 DNAAF5 DNMBP DOCK6 DVL1 EIF4G1 EPHA2 EPHB4 EPHX1 EPS8L2 ERBB2 ERF ERRFI1 FASN FLNB FOXP4 FYCO1 GANAB GCN1 GCNT2
GIPC1 GJA8 GLIS2 GOLGA2P7 GPC1 GPR39 HDLBP HSF4 HSPG2 HYAL2 ITPR3 KIF1C LAMA5 LAMB2 LEMD2 LIM2 LRP5 LSS MAST2 MGAT4B MIP MMP15 MYO1C NACC1 NFE2L1
NHS NHSL3 NIBAN2 NR2F6 PAK4 PCGF2 PCNX3 PLCB3 PLD2 PLXNA1 PLXNB1 PLXNB2 PPP1R26 PRKCSH PTPRF PTPRU RHBDF1 RRBP1 RTKN SCRIB SDC1 SEMA3F SEPTIN10 SH3BP4 SHB
SIPA1L3 SIX5 SLC39A7 SLC4A2 SNX33 SYDE1 TEAD2 TEAD3 TMEM184B TMEM63B VAV2 WFS1 YAP1 ZC3H7B ZNF205 ZNF512B
